Compound: 2,2'-BIPYRIDINE
Species: Homo sapiens
Database: DSigDB
Evidence: text mining of abstracts

Genes named with it (6):
- CFB (complement factor B): PMID 24187928, 24156658, 24445724, 24302676, 24151048, 22116275
- CXCR1 (C-X-C motif chemokine receptor 1): PMID 22412459, 22674865, 21579671, 21368403, 23713972, 24409820
- DCLK2 (doublecortin like kinase 2): PMID 23450276, 21689979, 23838117, 23624807, 23982344
- NOC2L (NOC2 like nucleolar associated transcriptional repressor): PMID 22015585, 22085200, 24488824, 24326306, 23299910, 24604718
- SPAG17 (sperm associated antigen 17): PMID 23979820, 23575869, 24050206, 24427002, 23531224, 24292453
- TCOF1 (treacle ribosome biogenesis factor 1): PMID 23400220, 23407741, 24699821, 24407979, 24486786
